# RP11-785H5.1

Organism: Homo sapiens
Source: miEAA, NPInter mature

microRNAs (40):
hsa-miR-103a-2-5p, hsa-miR-10a-3p, hsa-miR-10b-3p, hsa-miR-1224-3p, hsa-miR-125a-3p, hsa-miR-125b-5p, hsa-miR-129-2-3p, hsa-miR-136-3p, hsa-miR-140-3p, hsa-miR-155-3p, hsa-miR-15b-5p, hsa-miR-16-1-3p, hsa-miR-195-3p, hsa-miR-199b-5p, hsa-miR-216a-3p, hsa-miR-27b-3p, hsa-miR-28-3p, hsa-miR-299-3p, hsa-miR-3139, hsa-miR-320b, hsa-miR-320c, hsa-miR-320d, hsa-miR-324-3p, hsa-miR-331-3p, hsa-miR-365a-3p,
hsa-miR-365b-3p, hsa-miR-3681-3p, hsa-miR-377-3p, hsa-miR-424-5p, hsa-miR-4319, hsa-miR-4429, hsa-miR-4458, hsa-miR-4500, hsa-miR-497-3p, hsa-miR-503-3p, hsa-miR-532-3p, hsa-miR-543, hsa-miR-582-3p, hsa-miR-708-3p, hsa-miR-874-3p
